Organism: Homo sapiens
Source: Gene Ontology annotations
Aspect: cellular component
Evidence codes: HDA high-throughput direct assay; IBA biological aspect of ancestor; IDA direct assay; IEA electronic annotation

Genes annotated directly (143):
- A1BG (alpha-1-B glycoprotein): located in, HDA PMID:22516433
- A2M (alpha-2-macroglobulin): located in, HDA PMID:22516433
- ACSM1 (acyl-CoA synthetase medium chain family member 1): located in, HDA PMID:22516433
- ACTA1 (actin alpha 1, skeletal muscle): located in, HDA PMID:22516433
- ACTB (actin beta): located in, HDA PMID:22516433
- ACTC1 (actin alpha cardiac muscle 1): located in, HDA PMID:22516433
- ACTG1 (actin gamma 1): located in, HDA PMID:22516433
- ACTG2 (actin gamma 2, smooth muscle): located in, HDA PMID:22516433
- AFM (afamin): located in, HDA PMID:22516433
- AGT (angiotensinogen): located in, HDA PMID:22516433
- AHSG (alpha 2-HS glycoprotein): located in, HDA PMID:22516433
- ALB (albumin): located in, HDA PMID:22516433
- AMBP (alpha-1-microglobulin/bikunin precursor): located in, HDA PMID:22516433
- ANGPTL4 (angiopoietin like 4): located in, HDA PMID:22516433
- APCS (amyloid P component, serum): located in, HDA PMID:22516433
- APOA1 (apolipoprotein A1): located in, HDA PMID:22516433
- APOA2 (apolipoprotein A2): located in, HDA PMID:22516433
- APOA4 (apolipoprotein A4): located in, HDA PMID:22516433
- APOE (apolipoprotein E): located in, HDA PMID:22516433
- APOL1 (apolipoprotein L1): located in, HDA PMID:22516433
- BCHE (butyrylcholinesterase): located in, HDA PMID:22516433
- C1QB (complement C1q B chain): located in, HDA PMID:22516433
- C1QC (complement C1q C chain): located in, HDA PMID:22516433
- C1R (complement C1r): is active in, IBA | located in, HDA PMID:22516433
- C1RL (complement C1r subcomponent like): is active in, IBA
- C1S (complement C1s): located in, HDA PMID:22516433
- C3 (complement C3): located in, HDA PMID:22516433
- C4A: located in, HDA PMID:22516433
- C4B: located in, HDA PMID:22516433
- C4BPA (complement component 4 binding protein alpha): located in, HDA PMID:22516433
- C8A (complement C8 alpha chain): located in, HDA PMID:22516433
- C8G (complement C8 gamma chain): located in, HDA PMID:22516433
- C9 (complement C9): located in, HDA PMID:22516433
- CD5L (CD5 molecule like): located in, HDA PMID:22516433
- CFB (complement factor B): located in, HDA PMID:22516433
- CFH (complement factor H): located in, HDA PMID:22516433
- CFHR1 (complement factor H related 1): located in, HDA PMID:22516433
- CFHR3 (complement factor H related 3): located in, HDA PMID:22516433
- CIB2 (calcium and integrin binding family member 2): located in, HDA PMID:22516433
- CLIC1 (CLIC family member 1): located in, HDA PMID:22516433
- CLU (clusterin): located in, HDA PMID:22516433
- CP (ceruloplasmin): located in, HDA PMID:22516433
- CPN2 (carboxypeptidase N subunit 2): located in, HDA PMID:22516433
- DNPEP (aspartyl aminopeptidase): located in, HDA PMID:22516433
- EIF2A (eukaryotic translation initiation factor 2A): located in, HDA PMID:22516433
- F13A1 (coagulation factor XIII A chain): located in, HDA PMID:22516433
- F2 (coagulation factor II, thrombin): located in, HDA PMID:22516433
- FCN2 (ficolin 2): located in, HDA PMID:22516433
- FCN3 (ficolin 3): located in, HDA PMID:22516433
- FGA (fibrinogen alpha chain): located in, HDA PMID:22516433
- FGB (fibrinogen beta chain): located in, HDA PMID:22516433; IEA
- FGG (fibrinogen gamma chain): located in, HDA PMID:22516433
- FN1 (fibronectin 1): located in, HDA PMID:22516433
- GC (GC vitamin D binding protein): located in, HDA PMID:22516433
- GRIPAP1 (GRIP1 associated protein 1): located in, HDA PMID:22516433
- GSN (gelsolin): located in, HDA PMID:22516433
- HBA1 (hemoglobin subunit alpha 1): located in, HDA PMID:22516433
- HBB (hemoglobin subunit beta): located in, HDA PMID:22516433
- HBD (hemoglobin subunit delta): located in, HDA PMID:22516433
- HBE1 (hemoglobin subunit epsilon 1): located in, HDA PMID:22516433
- HBG2 (hemoglobin subunit gamma 2): located in, HDA PMID:22516433
- HP (haptoglobin): is active in, IBA | located in, HDA PMID:22516433
- HPR (haptoglobin-related protein): is active in, IBA | located in, HDA PMID:22516433
- HPX (hemopexin): located in, HDA PMID:22516433
- HRG (histidine rich glycoprotein): located in, HDA PMID:22516433
- HSPA1A (heat shock protein family A (Hsp70) member 1A): located in, HDA PMID:22516433
- HSPA1B (heat shock protein family A (Hsp70) member 1B): located in, HDA PMID:22516433
- HSPA1L (heat shock protein family A (Hsp70) member 1 like): located in, HDA PMID:22516433
- HSPA2 (heat shock protein family A (Hsp70) member 2): located in, HDA PMID:22516433
- HSPA6 (heat shock protein family A (Hsp70) member 6): located in, HDA PMID:22516433
- HSPA7 (heat shock protein family A (Hsp70) member 7 (pseudogene)): located in, HDA PMID:22516433
- HSPA8 (heat shock protein family A (Hsp70) member 8): located in, HDA PMID:22516433
- IGHA1 (immunoglobulin heavy constant alpha 1): located in, HDA PMID:22516433
- IGHA2 (immunoglobulin heavy constant alpha 2 (A2m marker)): located in, HDA PMID:22516433
- IGHD (immunoglobulin heavy constant delta): located in, HDA PMID:22516433
- IGHG1 (immunoglobulin heavy constant gamma 1 (G1m marker)): located in, HDA PMID:22516433
- IGHG2 (immunoglobulin heavy constant gamma 2 (G2m marker)): located in, HDA PMID:22516433
- IGHG3 (immunoglobulin heavy constant gamma 3 (G3m marker)): located in, HDA PMID:22516433
- IGHG4 (immunoglobulin heavy constant gamma 4 (G4m marker)): located in, HDA PMID:22516433
- IGHM (immunoglobulin heavy constant mu): located in, HDA PMID:22516433
- IGHV3-13 (immunoglobulin heavy variable 3-13): located in, HDA PMID:22516433
- IGHV3-23 (immunoglobulin heavy variable 3-23): located in, HDA PMID:22516433
- IGHV3-7 (immunoglobulin heavy variable 3-7): located in, HDA PMID:22516433
- IGKC (immunoglobulin kappa constant): located in, HDA PMID:22516433
- IGKV1-17 (immunoglobulin kappa variable 1-17): located in, HDA PMID:22516433
- IGKV1-33 (immunoglobulin kappa variable 1-33): located in, HDA PMID:22516433
- IGKV1-39 (immunoglobulin kappa variable 1-39): located in, HDA PMID:22516433
- IGKV1-5 (immunoglobulin kappa variable 1-5): located in, HDA PMID:22516433
- IGKV1D-12 (immunoglobulin kappa variable 1D-12): located in, HDA PMID:22516433
- IGKV1D-33 (immunoglobulin kappa variable 1D-33): located in, HDA PMID:22516433
- IGKV2-30 (immunoglobulin kappa variable 2-30): located in, HDA PMID:22516433
- IGKV2D-28 (immunoglobulin kappa variable 2D-28): located in, HDA PMID:22516433
- IGKV2D-40 (immunoglobulin kappa variable 2D-40): located in, HDA PMID:22516433
- IGKV3-11 (immunoglobulin kappa variable 3-11): located in, HDA PMID:22516433
- IGKV3-15 (immunoglobulin kappa variable 3-15): located in, HDA PMID:22516433
- IGKV3-20 (immunoglobulin kappa variable 3-20): located in, HDA PMID:22516433
- IGKV4-1 (immunoglobulin kappa variable 4-1): located in, HDA PMID:22516433
- IGLC1 (immunoglobulin lambda constant 1): located in, HDA PMID:22516433
- IGLC2 (immunoglobulin lambda constant 2): located in, HDA PMID:22516433
- IGLC3 (immunoglobulin lambda constant 3 (Kern-Oz+ marker)): located in, HDA PMID:22516433
- IGLV1-47 (immunoglobulin lambda variable 1-47): located in, HDA PMID:22516433
- IGLV3-21 (immunoglobulin lambda variable 3-21): located in, HDA PMID:22516433
- IGLV3-25 (immunoglobulin lambda variable 3-25): located in, HDA PMID:22516433
- INTS11 (integrator complex subunit 11): located in, HDA PMID:22516433
- ITGA2B (integrin subunit alpha 2b): located in, HDA PMID:22516433
- ITIH1 (inter-alpha-trypsin inhibitor heavy chain 1): located in, HDA PMID:22516433
- ITIH2 (inter-alpha-trypsin inhibitor heavy chain 2): located in, HDA PMID:22516433
- ITIH4 (inter-alpha-trypsin inhibitor heavy chain 4): located in, HDA PMID:22516433
- JCHAIN (joining chain of multimeric IgA and IgM): located in, HDA PMID:22516433
- KDM4D (lysine demethylase 4D): located in, HDA PMID:22516433
- KNG1 (kininogen 1): located in, HDA PMID:22516433
- KRT1 (keratin 1): located in, HDA PMID:22516433
- LGALS3BP (galectin 3 binding protein): located in, HDA PMID:22516433
- MIR19B1 (microRNA 19b-1): located in, IDA PMID:24998411
- MSN (moesin): located in, HDA PMID:22516433
- OAZ3 (ornithine decarboxylase antizyme 3): located in, HDA PMID:22516433
- ORM1 (orosomucoid 1): located in, HDA PMID:22516433
- ORM2 (orosomucoid 2): located in, HDA PMID:22516433
- PFN1 (profilin 1): located in, HDA PMID:22516433
- PLG (plasminogen): located in, HDA PMID:22516433
- PON1 (paraoxonase 1): located in, HDA PMID:22516433
- POTEE (POTE ankyrin domain family member E): located in, HDA PMID:22516433
- POTEF (POTE ankyrin domain family member F): located in, HDA PMID:22516433
- PROS1 (protein S): located in, HDA PMID:22516433
- PRSS1 (serine protease 1): located in, HDA PMID:22516433
- PSMC5 (proteasome 26S subunit, ATPase 5): located in, HDA PMID:22516433
- PZP (PZP alpha-2-macroglobulin like): located in, HDA PMID:22516433
- SDCBP (syndecan binding protein): located in, HDA PMID:22516433
- SERPINA3 (serpin family A member 3): located in, HDA PMID:22516433
- SERPINC1 (serpin family C member 1): located in, HDA PMID:22516433
- SERPINF2 (serpin family F member 2): located in, HDA PMID:22516433
- SERPING1 (serpin family G member 1): located in, HDA PMID:22516433
- SLC2A1 (solute carrier family 2 member 1): located in, HDA PMID:22516433
- SLC4A1: located in, HDA PMID:22516433
- STOM (stomatin): located in, HDA PMID:22516433
- TF (transferrin): located in, HDA PMID:22516433
- TFRC (transferrin receptor): located in, HDA PMID:22516433
- TGFB1 (transforming growth factor beta 1): located in, HDA PMID:22516433
- TMPRSS13 (transmembrane serine protease 13): located in, HDA PMID:22516433
- VTN (vitronectin): located in, HDA PMID:22516433
- YWHAZ (tyrosine 3-monooxygenase/tryptophan 5-monooxygenase activation protein zeta): located in, HDA PMID:22516433
- ZBTB38 (zinc finger and BTB domain containing 38): located in, HDA PMID:22516433
- ZNF177 (zinc finger protein 177): located in, HDA PMID:22516433

Further genes annotated to more specific terms (3):
ANXA5 ENG MIR503

GO term: blood microparticle
A phospholipid microvesicle that is derived from any of several cell types, such as platelets, blood cells, endothelial cells, or others, and contains membrane receptors as well as other proteins characteristic of the parental cell. Microparticles are heterogeneous in size, and are characterized as microvesicles free of nucleic acids.
Identifier: GO:0072562
Synonyms: cell membrane microparticle
Parent terms: is a cellular anatomical structure; part of extracellular region
Child terms with annotated genes: endothelial microparticle (3)
